Organism: Drosophila melanogaster
Source: Alliance of Genome Resources curated wild-type expression

Genes expressed here (1):
- dve (defective proventriculus): (embryonic stage 17, immunohistochemistry) PMID:14998929

Structure: embryonic proventriculus outer layer
Outer layer of the proventriculus of the embryo. It corresponds to the visceral mesoderm, containing cells that secrete the peritrophic membrane.
Identifier: FBbt:00005610
Parent terms: is a portion of tissue; is a anterior endoderm derivative; part of embryonic proventriculus
